# NCI-H2228

Organism: Homo sapiens
Source: Harmonizome dataset COSMIC Cell Line Gene Mutation Profiles
Set type: cell line
Association: gene-cell line associations by mutation of gene in cell line
Measurement: gene mutation by data aggregation

disease: adenocarcinoma; non-small cell lung cancer (Cell Line Ontology, CLO_0008067)

Genes (348):
ABCA3, ADAM20, ADAMTSL2, ADCY8, ADGRF3, ADGRV1, AGBL4, AHCTF1, AHNAK, ALK, AMBN, AMPD1, ANKRD13C, ANO6, AP1G2, API5, APIP, APOA2, APPL1, ARAP3, ARF1, ARHGAP30, ARHGEF26, ARID4A, ARRB2,
ATR, BAHCC1, BCAS3, BCL6, BIRC6, BPNT2, BYSL, C3, C6, C9, CACNA1S, CARD17P, CARF, CCDC88B, CCS, CD74, CDH12, CDH24, CDH6, CDHR2, CDK1, CDK10, CEP170B, CHL1, CLEC14A,
CLEC4M, CLIP1, CLSPN, CLSTN1, CNIH4, COL4A3, CPEB2, CPED1, CPNE4, CR1, CSF2RB, CSMD2, CSMD3, CSPG4, CSPP1, CST1, CT47B1, CTPS1, CYP27A1, DCAF13, DCDC2, DHRS12, DICER1, DLG1, DLL1,
DNAH9, DNAJA1, DNM2, DOCK10, DPF3, DPYSL3, EFHC1, EIF2AK2, EIF2B4, EIF4G2, ELOA, ENC1, ENTPD8, FAM185A, FAM90A20, FARS2, FASN, FAT3, FBN2, FBP2, FCAR, FCGBP, FGFBP2, FLG, FMN2,
FNDC9, FREM2, FRMPD2, FYRD1, GABRA2, GALNT17, GARNL3, GIMAP2, GLG1, GLT6D1, GMEB1, GNB4, GNL3L, GNMT, GOLGA4, GPD2, GRM2, GTF3C1, HACD4, HAGHL, HAPLN1, HCFC1, HCN1, HEATR4, HERC2,
HERC3, HGS, HIPK3, HLA-A, HLA-DPB1, HMCN1, HOXA1, HOXA11, HOXB3, HSD17B2, IL9, INHBA, INMT, ITGA6, ITGB3, ITPR1, KCNC4, KCNU1, KDM2B, KDM4A, KIF11, KIF26A, KLF6, KLHDC3, KLHL4,
KLK13, KMT2C, KPNA5, KRT33A, KRT38, KRT75, L2HGDH, LAMC1, LCP1, LILRA1, LINS1, LIPF, LMO7, LOX, LRP4, LRRC32, LSS, MAF1, MAML3, MAP3K4, MASP1, MATN2, MBOAT1, MBTPS1, MBTPS2,
MCM10, MCMBP, MGAM, MME, MMP9, MPP1, MTCP1, MTG1, MTRF1, MUC12, MYBPC1, MYH2, MYH6, MYH7B, MYO18A, NAP1L5, NBPF14, NBR1, NCAPG, NEB, NEFM, NFE2L2, NID2, NPEPPS, NSD3,
NSF, NTNG1, NUMB, NUP35, OCA2, OLA1, OPA1, OR10J5, OR2A5, OR2J3, OR4A47, OR4X2, OR5H1, P4HTM, PAK5, PCDH7, PCDHB11, PCK1, PCNX3, PCSK7, PDE6C, PDE8B, PDGFRA, PDRG1, PDZRN4,
PFAS, PGBD2, PGM1, PHOX2B, PI4K2B, PKD1, PLEKHA5, POM121, POTEF, PPM1J, PPP1R8, PRDM14, PRR14L, PRUNE2, PSMD4, PTPRT, PXDNL, RAB3IP, RABGAP1L, RAD21, RB1, RBM33, RC3H1, RET, RFX4,
RIC3, ROBO2, ROBO3, RYR3, SAMHD1, SCGB1A1, SCN11A, SCYL1, SEC16B, SECISBP2L, SEMA7A, SERPINA7, SLC1A6, SLC20A2, SLC24A1, SLC25A16, SLC35F1, SLC36A4, SLC6A6, SORCS3, SOX15, SP100, SPATA6, SPEF2, SPIN4,
SPSB2, SRBD1, SRRM2, STK11IP, STK33, STK39, SULT1E1, SYNE1, SYT7, TAF1, TANC2, TARS1, TAS2R7, TBCEL, TCOF1, TCP10L2, TENM2, TFB1M, TGFBR3, THNSL2, THSD7B, TLR6, TMEM80, TMPO, TMPRSS15,
TP53, TP53BP2, TRIM64C, TRIO, TRIP10, TRIP12, TRPC3, TSPYL6, TTC21A, TTC28, TTC8, TTL, TTLL13, TTLL6, TTN, TTYH3, UBE2O, UCHL5, UGGT2, UGT2B11, UNC13C, USH2A, USP16, VPS16, VRTN,
WDR3, WDR36, WDR70, WDR74, XYLT1, YARS2, ZBTB47, ZBTB7C, ZCCHC2, ZFAND4, ZFHX3, ZIM3, ZMYM6, ZNF138, ZNF33A, ZNF341, ZNF395, ZNF423, ZNF462, ZNF862, ZRANB3, ZSCAN32, ZXDA
